Gene list: ets1
Species: Homo sapiens
Database: Harmonizome dataset GeneRIF Biological Term Annotations
Description: v-ets avian erythroblastosis virus E26 oncogene homolog 1. This gene encodes a member of the ETS family of transcription factors, which are defined by the presence of a conserved ETS DNA-binding domain that recognizes the core consensus DNA sequence GGAA/T in target genes. These proteins function either as transcriptional activators or repressors of numerous genes, and are involved in stem cell development, cell senescence and death, and tumorigenesis. Alternatively spliced transcript variants encoding different isoforms have been described for this gene.[provided by RefSeq, Jul 2011] (NCBI Entrez Gene Database, 2113)
Set type: biological term
Association: gene-biological term associations from literature-supported statements describing functions of genes
Measurement: association by literature curation

Genes (142):
ABCB1, ACAN, AIRE, ANGPT2, AR, ARNT, ASAH1, ATXN2, B4GALT5, BAX, BMP4, CASP3, CCN2, CCND1, CCND3, CD226, CD82, CDKN1A, CDKN2A, CHUK, CIP2A, CITED2, COL1A1, COP1, CRYAB,
CSF2, CSNK2A1, CTSB, ELK1, ELK3, EMSY, EPAS1, ERBB2, ESR1, ESRRA, ETS1, ETS2, F3, FLI1, FLT4, FLVCR1, GABPA, GATA3, GFI1, GHR, GRP, HGF, HIF1A, HOXA10, HOXB7,
HRH2, HTATIP2, ICAM1, IGK, IKZF1, IL15, IL18, IL2, IL21, IL5, IRF1, IRF5, ITGA10, ITGA3, ITGAX, JUN, KDR, LTB, MAP2K2, MAPK1, MAPK14, MAPK3, MCL1, MIR125B1, MIR125B2,
MIR126, MIR146A, MIR155, MIR192, MIR196A1, MIR196A2, MIR200B, MIR222, MIR31, MKNK1, MMP1, MMP13, MMP3, MMP9, NEWENTRY, NF1, NFKB1, NKX3-1, NME1, NMI, PARP1, PAX5, PDGFB, PDGFD, PIAS4,
PIM3, POU1F1, PPP2R1A, PRDX6, PRKCA, PTHLH, RHOC, RIPK1, RUNX1, SELE, SERPINB5, SMAD2, SMAD3, SNAI1, SP1, SP100, SPI1, SPP1, STAT1, STAT4, SULT1E1, TAL1, TBXA2R, TDP2, TFAP2A,
TFAP2D, TGFB1, THBD, TLX1, TLX3, TMEM8B, TNC, TNF, TNFAIP3, TNIP1, TP53, VDR, VEGFA, WDFY4, WT1, XBP1, ZBTB7A
